Organism: Homo sapiens
Source: miEAA, GO Annotations indirect mature

microRNAs (266):
hsa-miR-6516-5p hsa-miR-6129 hsa-miR-642a-5p hsa-miR-6892-3p hsa-miR-3689c hsa-miR-20a-5p hsa-miR-329-3p hsa-miR-1185-1-3p hsa-miR-495-3p hsa-miR-627-3p hsa-miR-33b-3p hsa-miR-619-5p hsa-miR-20b-5p hsa-miR-5690 hsa-miR-520b-3p hsa-miR-6739-5p hsa-miR-5698 hsa-miR-93-5p hsa-miR-4706 hsa-miR-520h hsa-miR-301b-3p hsa-miR-98-3p hsa-miR-3685 hsa-miR-302d-5p hsa-miR-4796-3p
hsa-miR-6744-3p hsa-miR-466 hsa-miR-515-3p hsa-miR-4775 hsa-miR-519d-3p hsa-miR-297 hsa-miR-4688 hsa-miR-6878-3p hsa-miR-511-3p hsa-miR-6790-3p hsa-miR-6743-5p hsa-miR-744-5p hsa-miR-150-5p hsa-miR-6130 hsa-miR-129-2-3p hsa-miR-6833-3p hsa-miR-588 hsa-miR-3609 hsa-miR-4731-5p hsa-miR-371b-5p hsa-miR-4510 hsa-miR-6083 hsa-miR-4707-3p hsa-miR-6797-5p hsa-miR-1266-3p
hsa-miR-2276-5p hsa-miR-373-3p hsa-miR-1185-2-3p hsa-miR-4672 hsa-miR-4723-5p hsa-miR-3174 hsa-miR-6780a-5p hsa-miR-212-5p hsa-miR-6813-3p hsa-miR-5688 hsa-miR-3689a-3p hsa-miR-8085 hsa-miR-4685-5p hsa-miR-6837-5p hsa-miR-3659 hsa-miR-6794-5p hsa-miR-765 hsa-miR-6894-3p hsa-miR-4307 hsa-miR-1273h-5p hsa-miR-6506-5p hsa-miR-302b-3p hsa-miR-6858-5p hsa-miR-7856-5p hsa-miR-4695-5p
hsa-miR-6514-3p hsa-miR-335-5p hsa-miR-302b-5p hsa-miR-4516 hsa-miR-1277-5p hsa-miR-6884-5p hsa-miR-942-5p hsa-miR-1245a hsa-miR-4729 hsa-miR-6851-5p hsa-miR-4710 hsa-miR-8485 hsa-miR-890 hsa-let-7f-2-3p hsa-miR-6892-5p hsa-miR-186-3p hsa-miR-520g-3p hsa-miR-6501-5p hsa-miR-570-3p hsa-miR-4785 hsa-miR-6788-5p hsa-miR-3127-3p hsa-miR-4757-5p hsa-miR-3187-3p hsa-miR-675-5p
hsa-miR-5089-5p hsa-miR-106a-5p hsa-miR-744-3p hsa-miR-6848-3p hsa-miR-6747-3p hsa-miR-17-5p hsa-miR-5581-5p hsa-miR-7111-5p hsa-miR-6890-5p hsa-miR-665 hsa-miR-373-5p hsa-miR-1224-3p hsa-miR-149-3p hsa-miR-4640-3p hsa-miR-520a-5p hsa-miR-15b-3p hsa-miR-1908-5p hsa-miR-382-3p hsa-miR-4768-5p hsa-miR-410-3p hsa-miR-132-5p hsa-miR-4701-5p hsa-miR-30b-3p hsa-miR-372-5p hsa-miR-6731-5p
hsa-miR-5011-5p hsa-miR-6133 hsa-miR-8079 hsa-miR-7113-5p hsa-miR-4477b hsa-miR-130b-3p hsa-miR-3154 hsa-miR-30c-2-3p hsa-miR-4789-5p hsa-miR-3652 hsa-miR-526b-3p hsa-miR-504-3p hsa-miR-6886-3p hsa-miR-520e-3p hsa-miR-615-3p hsa-miR-4749-5p hsa-miR-5189-5p hsa-miR-34a-5p hsa-miR-32-3p hsa-miR-130a-3p hsa-miR-4454 hsa-miR-3667-3p hsa-miR-6785-5p hsa-miR-519e-3p hsa-miR-520a-3p
hsa-miR-3180-5p hsa-miR-3150b-3p hsa-miR-302a-3p hsa-miR-615-5p hsa-miR-640 hsa-miR-362-3p hsa-miR-603 hsa-miR-4435 hsa-miR-485-5p hsa-let-7a-3p hsa-miR-548s hsa-miR-205-3p hsa-miR-1-3p hsa-miR-4722-5p hsa-miR-378a-3p hsa-miR-2681-3p hsa-miR-6134 hsa-miR-99b-3p hsa-miR-6821-3p hsa-miR-367-5p hsa-miR-6760-5p hsa-miR-3941 hsa-miR-4495 hsa-miR-6799-5p hsa-miR-454-3p
hsa-miR-6721-5p hsa-miR-3153 hsa-miR-6798-5p hsa-miR-4434 hsa-miR-301a-3p hsa-miR-5703 hsa-miR-6873-3p hsa-miR-6779-5p hsa-miR-30c-1-3p hsa-miR-302e hsa-miR-155-3p hsa-miR-6840-3p hsa-miR-595 hsa-miR-7855-5p hsa-miR-4784 hsa-miR-567 hsa-miR-122-5p hsa-miR-3924 hsa-miR-6131 hsa-miR-520d-3p hsa-miR-6127 hsa-miR-616-5p hsa-miR-324-5p hsa-miR-486-3p hsa-miR-1193
hsa-miR-4297 hsa-miR-371a-5p hsa-miR-519d-5p hsa-miR-182-3p hsa-miR-6756-3p hsa-miR-6843-3p hsa-let-7a-5p hsa-miR-887-5p hsa-miR-302d-3p hsa-miR-3666 hsa-miR-4763-5p hsa-miR-190a-3p hsa-miR-6787-5p hsa-miR-877-3p hsa-miR-4433a-5p hsa-miR-6870-5p hsa-miR-155-5p hsa-miR-4430 hsa-miR-3135b hsa-miR-3074-3p hsa-miR-512-3p hsa-let-7f-1-3p hsa-miR-5589-5p hsa-miR-3689d hsa-miR-1304-3p
hsa-miR-3663-5p hsa-miR-4295 hsa-miR-6513-3p hsa-miR-223-5p hsa-miR-129-1-3p hsa-miR-7704 hsa-miR-378a-5p hsa-miR-6883-5p hsa-miR-663a hsa-miR-1249-5p hsa-miR-302c-3p hsa-miR-4505 hsa-miR-4755-3p hsa-miR-4689 hsa-miR-6499-3p hsa-miR-520c-3p hsa-miR-4787-5p hsa-miR-3689b-3p hsa-miR-483-3p hsa-miR-7106-5p hsa-miR-5187-3p hsa-miR-525-5p hsa-miR-1976 hsa-miR-4423-5p hsa-miR-22-3p
hsa-miR-6733-5p hsa-miR-455-3p hsa-miR-4466 hsa-miR-3913-3p hsa-miR-7977 hsa-miR-6825-5p hsa-miR-4728-5p hsa-let-7b-3p hsa-miR-106b-5p hsa-miR-6770-5p hsa-miR-548ah-5p hsa-miR-3179 hsa-miR-372-3p hsa-miR-6778-3p hsa-miR-5787 hsa-miR-4716-3p

microRNA set: cell-cell junction maintenance (GO:0045217)
